Timothy syndrome
Mus musculus, Alliance of Genome Resources disease annotations

A syndrome characterized by cardiac, hand/foot, facial, and neurodevelopmental features that has material basis in heterozygous mutation in the CACNA1C gene on chromosome 12p13.33. The two forms are type 1 (classic) and type 2, a rare form that has material basis in mutations in a transcript variant of the CACNA1C gene.

Identifier: DOID:0060173
Synonyms: long QT syndrome with syndactyly; TS
Parent terms: is a autosomal dominant disease; is a syndactyly; is a autistic disorder; is a long QT syndrome
Evidence codes: IEA electronic annotation; TAS traceable author statement

Associated genes (4):
- Cacna1c (calcium channel, voltage-dependent, L type, alpha 1C subunit): implicated, TAS (Gt(ROSA)26Sor<tm1(Cacna1c*)Red>) PMID:23549079; TAS (Gt(ROSA)26Sor<tm1(Cacna1c*)Red>) PMID:36051854; TAS (Cacna1c<tm2Itl>) PMID:21878566; 1 more | implicated via orthology, IEA based on CACNA1C (Hsa), Cacna1c (Rno), egl-19 (Cel)
- Cacna1d (calcium channel, voltage-dependent, L type, alpha 1D subunit): implicated via orthology, IEA based on egl-19 (Cel)
- Cacna1f (calcium channel, voltage-dependent, alpha 1F subunit): implicated via orthology, IEA based on egl-19 (Cel)
- Cacna1s (calcium channel, voltage-dependent, L type, alpha 1S subunit): implicated via orthology, IEA based on egl-19 (Cel)
